# GOBP_REGULATION_OF_SKELETAL_MUSCLE_ADAPTATION

Organism: Homo sapiens
Source: MSigDB 2026.2.Hs, GO biological process

regulation of skeletal muscle adaptation

Members (7):
ACTN3 CAMK2B CAMK2G IGFBP5 MIR208B MIR499A MYMK

Exact source: GO:0014733
